GO term: NatC complex
Species: Dictyostelium discoideum
Database: Gene Ontology annotations
Description: A conserved complex that catalyzes the transfer of an acetyl group to the N-terminal residue of a protein acceptor molecule that has a Met-Ile, Met-Leu, Met-Trp, or Met-Phe N-terminus. In Saccharomyces the complex includes Mak3p, Mak10p, and Mak31p.
Identifier: GO:0031417
Synonyms: N-terminal acetyltransferase C complex
Parent terms: is a N-terminal protein acetyltransferase complex
Aspect: cellular component
Evidence codes: IBA biological aspect of ancestor

Genes annotated directly (1):
- DDB_G0285803 (hypothetical protein): part of, IBA
